Organism: Homo sapiens
Source: Enrichr library Elsevier Pathway Collection
Set type: genes taking part in a curated pathway
Resource: http://www.transgene.ru/disease-pathways/

Genes (209):
ABCC3, ABHD12, ACTG1, ADGRV1, ADIPOQ, ALG10B, ANKRD35, APOE, AQP4, ASIC3, ATOH1, ATP2B2, ATP6V0A4, ATP6V1B1, ATP8A2, ATP8B1, AVP, BDP1, BSND, CACNA1D, CACNB2, CASP3, CASP9, CAT, CCDC50,
CCL3, CDC42, CDH23, CDKN1B, CDKN2D, CEACAM16, CHD7, CHRNA10, CIB2, CLDN11, CLDN14, CLRN1, COCH, COL11A1, COL11A2, COL2A1, COL4A5, COL4A6, COL9A3, DCDC2, DDIT3, DFNA18, DFNA32, DFNB14, DIAPH1,
DLX5, DNMT1, DSPP, DUOX2, DUSP6, E2F1, ELN, EPS8L2, ESPN, ESRRB, EYA4, FAM3C, FGFR2, FGFR3, FOXC1, FOXI1, FOXO3, FSCN2, FZD4, GATA3, GDNF, GIPC1, GIPC3, GJA1, GJB1,
GJB2, GJB3, GJB4, GJB6, GJC3, GLA, GPSM2, GPX1, GRXCR1, GRXCR2, GSDME, GSK3B, GSTM1, HPN, HSD17B4, IL17RD, IL1B, ILDR1, ISL1, JAG1, KCNA1, KCNC1, KCNE1, KCNJ10, KCNMA1,
KCNQ1, KCNQ4, KL, LARS2, LHFPL5, LOXHD1, LRP2, MAPK1, MAPK8, MARVELD2, MCOLN3, MED13, METTL13, MIR183, MIR96, MSRB3, MT-ATP6, MT-RNR2, MT-TR, MT-TS1, MT-TS2, MYH10, MYH14, MYH15, MYH9,
MYO15A, MYO1A, MYO1F, MYO3A, MYO6, MYO7A, NDP, NEU1, NEUROG1, NOS2, NOX3, NR3C1, NTF3, ODC1, OPA1, OPA3, OTOF, P2RX2, PCDH15, PDE5A, PDZD7, PJVK, PLEKHG4, PMP22, PNPT1,
POU3F4, POU4F3, PRPH2, PTGS2, PTPRQ, RB1, RBCK1, RET, RUNX2, SALL1, SCN8A, SERPINB6, SHARPIN, SIRT1, SIRT3, SLC12A2, SLC17A8, SLC19A2, SLC26A4, SLC26A5, SLC44A2, SMAD5, SNCA, SOD1, SPNS2,
SRRM4, STAT1, SUCLA2, SYNE4, SYNJ2, TBCE, TECTA, TECTB, TFF3, TJP2, TLR10, TLR2, TLR4, TLR9, TMC1, TMIE, TMPRSS3, TMSB4X, TNC, TNF, TPMT, TPRN, TRMU, TRPV1, TRPV4,
TRS-AGA2-3, USH1A, USH1C, USH1G, USH2A, WFS1, WHRN, XIAP, ZAN

Set: Proteins Involved in Hearing Loss
